Curated Gene Ontology annotations of one organism
Evidence codes: EXP inferred from experiment; IDA direct assay; IMP mutant phenotype; IPI physical interaction; ISS sequence or structural similarity

L-leucine metabolic process (biological process, GO:0006551)
- hadB ((R)-2-hydroxyisocaproyl-CoA dehydratase alpha subunit): involved in, IDA PMID:15654892
- hadC ((R)-2-hydroxyisocaproyl-CoA dehydratase beta subunit): involved in, IDA PMID:15654892
- hadI (2-hydroxyisocaproyl-CoA dehydratase activator): involved in, IDA PMID:15654892

L-proline biosynthetic process (biological process, GO:0055129)
- pflD (Trans-4-hydroxy-L-proline dehydratase): involved in, IDA PMID:28183913

adhesion of symbiont to host cell (biological process, GO:0044650)
- groEL (Chaperonin GroEL): involved in, IDA PMID:11160803
- fliD (Flagellar hook-associated protein 2 N-terminal domain-containing protein): involved in, IDA PMID:11705981

amino acid metabolic process (biological process, GO:0006520)
- gluD (NAD-specific glutamate dehydrogenase): involved in, ISS

hyperosmotic salinity response (biological process, GO:0042538)
- groEL: involved in, IMP PMID:11710845

negative regulation of GTPase activity (biological process, GO:0034260)
- tcdB (Toxin B): involved in, IDA PMID:7777059; involved in, IDA PMID:17901056
- tcdA (Toxin A): involved in, IDA PMID:7775453

negative regulation of Wnt signaling pathway (biological process, GO:0030178)
- tcdB: involved in, IDA PMID:29748286

positive regulation of actin filament depolymerization (biological process, GO:0030836)
- tcdB: involved in, IDA PMID:7777059
- tcdA: involved in, IDA PMID:7775453

protein autoprocessing (biological process, GO:0016540)
- tcdA: involved in, IDA PMID:17334356; involved in, IDA PMID:19553670
- tcdB: involved in, IDA PMID:17334356

response to acidic pH (biological process, GO:0010447)
- groEL: involved in, IMP PMID:11710845

response to heat (biological process, GO:0009408)
- groEL: involved in, IMP PMID:11710845

response to iron ion starvation (biological process, GO:1990641)
- groEL: involved in, IMP PMID:11710845

symbiont-mediated disruption of host tissue (biological process, GO:0141146)
- srl (Srl): involved in, EXP PMID:21746858

symbiont-mediated perturbation of host Rho small GTPase signal transduction (biological process, GO:0044083)
- tcdB: involved in, IDA PMID:7777059
- tcdA: involved in, IDA PMID:7775453

symbiont-mediated perturbation of host actin cytoskeleton via actin crosslinking (biological process, GO:0141031)
- srl: involved in, EXP PMID:21746858

symbiont-mediated perturbation of host actin cytoskeleton via filamentous actin depolymerization (biological process, GO:0141030)
- tcdB: involved in, EXP PMID:28657883

viral release via pore formation in host cell membrane (biological process, GO:0044660)
- tcdE (Holin-like protein TcdE): NOT involved in, IDA PMID:22685398

(2R)-2-hydroxyacid dehydrogenase (NAD+) activity (molecular function, GO:0140175)
- ldhA (D-2-hydroxyacid dehydrogenase (NAD(+))): enables, EXP PMID:16957230

3-hydroxyacyl-CoA dehydratase activity (molecular function, GO:0018812)
- crt (Short-chain-enoyl-CoA hydratase): enables, ISS

4 iron, 4 sulfur cluster binding (molecular function, GO:0051539)
- pflE (Trans-4-hydroxy-L-proline dehydratase activating enzyme): enables, ISS
- hadB: enables, IDA PMID:15654892; enables, IDA PMID:21366233
- hadC: enables, IDA PMID:15654892; enables, IDA PMID:21366233
- hadI: enables, IDA PMID:22827463

4-hydroxyphenylacetate decarboxylase activity (molecular function, GO:0043722)
- hpdB (4-hydroxyphenylacetate decarboxylase glycyl radical subunit): enables, EXP PMID:16878993; enables, EXP PMID:11231288
- hpdC (4-hydroxyphenylacetate decarboxylase small subunit): enables, EXP PMID:16878993; enables, EXP PMID:11231288

L-glutamate dehydrogenase (NAD+) activity (molecular function, GO:0004352)
- gluD: enables, ISS

UDP-glucosyltransferase activity (molecular function, GO:0035251)
- tcdB: enables, IDA PMID:7777059; enables, IDA PMID:16157585; enables, IDA PMID:17901056
- tcdA: enables, IDA PMID:7775453; enables, IDA PMID:22267739; enables, IDA PMID:22747490

acetyl-CoA C-acetyltransferase activity (molecular function, GO:0003985)
- thi (Acetyl-CoA acetyltransferase): enables, ISS

carbon-oxygen lyase activity (molecular function, GO:0016835)
- pflD: enables, IDA PMID:28183913

glucosyltransferase activity (molecular function, GO:0046527)
- tcdB: enables, IDA PMID:21081508

glycyl-radical enzyme activating activity (molecular function, GO:0043364)
- pflE: enables, IDA PMID:28183913

host cell surface receptor binding (molecular function, GO:0046789)
- tcdB: enables, IPI with UniProtKB:O75084 PMID:27680706; enables, IPI with UniProtKB:Q14332 PMID:29748286; enables, IPI with UniProtKB:Q9UP38 PMID:27680706

hydro-lyase activity (molecular function, GO:0016836)
- hadB: enables, IDA PMID:15654892
- hadC: enables, IDA PMID:15654892

hydrolase activity (molecular function, GO:0016787)
- hadI: enables, IDA PMID:15654892

identical protein binding (molecular function, GO:0042802)
- cdtB (PA14 domain-containing protein): enables, IPI with UniProtKB:A8DS70 PMID:31712627

inositol hexakisphosphate binding (molecular function, GO:0000822)
- tcdA: enables, IDA PMID:19553670
- tcdB: enables, IDA PMID:17334356

manganese ion binding (molecular function, GO:0030145)
- tcdA: enables, IDA PMID:22747490

peptidase activity (molecular function, GO:0008233)
- tcdA: enables, IDA PMID:17334356; enables, IDA PMID:19553670
- tcdB: enables, IDA PMID:17334356

phosphopyruvate hydratase activity (molecular function, GO:0004634)
- Q7M0V7 (Enolase): enables, ISS

pore-forming activity (molecular function, GO:0140911)
- tcdE: enables, IDA PMID:22685398

protein binding (molecular function, GO:0005515)
- tcdB: enables, IPI with UniProtKB:Q13467 PMID:29748286; enables, IPI with UniProtKB:Q14332 PMID:29748286

toxin activity (molecular function, GO:0090729)
- tcdB: enables, IDA PMID:7777059
- tcdA: enables, IDA PMID:7775453

toxin transmembrane transporter activity (molecular function, GO:0019534)
- tcdE: enables, IMP PMID:22685398

Gram-positive-bacterium-type cell wall (cellular component, GO:0009275)
- groEL: located in, IDA PMID:11160803
- cwp66 (Cwp66): located in, IDA PMID:11160803

cell surface (cellular component, GO:0009986)
- groEL: located in, IDA PMID:11160803
- Q7M0V7: located in, ISS

cytoplasm (cellular component, GO:0005737)
- groEL: located in, IDA PMID:11160803
- Q7M0V7: located in, ISS
- thi: located in, ISS

extracellular region (cellular component, GO:0005576)
- tcdA: located in, EXP PMID:22685398; located in, IDA PMID:22685398
- groEL: located in, IDA PMID:11160803
- Q7M0V7: located in, ISS
- tcdB: located in, EXP PMID:22685398; located in, ISS; located in, IDA PMID:22685398

host cell cytosol (cellular component, GO:0044164)
- tcdB: located in, IDA PMID:12941936

host cell endosome (cellular component, GO:0044174)
- tcdB: located in, IDA PMID:12941936

host cell endosome membrane (cellular component, GO:0044175)
- tcdA: located in, ISS
- tcdB: located in, EXP PMID:11152463; located in, ISS

host cell plasma membrane (cellular component, GO:0020002)
- tcdA: located in, ISS
- tcdB: located in, ISS; located in, IMP PMID:20534589

plasma membrane (cellular component, GO:0005886)
- tcdE: located in, IDA PMID:22685398
- groEL: located in, IDA PMID:11160803

Organism: Clostridioides difficile
